# Coffee

Organism: Homo sapiens
Source: Enrichr library PhenGenI Association 2021
Set type: genes mapped to variants associated with a trait
Resource: https://www.ncbi.nlm.nih.gov/gap/phegeni

Genes (30):
OPCML, CPLX3, CYP1A2, NCALD, MLXIPL, RAD17P1, POR, BDNF, GCKR, CBX3P1, RPL7P59, AHR, SPP1, NRCAM, PDSS2, PKD2, RAB9BP1, LAMB4, FANCA, EFCAB5, CYP1A1, RPL36AP45, PPCDC, RNA5SP189, ULK3,
PROX2, ABCG2, TMEM120A, CNTNAP2, BAZ1B
